Relations of Homo sapiens RPS4XP17 in curated interaction databases, through Pathway Commons

RPS4XP17 interacts with TRIM25 (BioGRID) [PMID 29117863].